# ITCH (itchy E3 ubiquitin protein ligase)

Organism: Homo sapiens
Source: LncTarD

Negatively regulated targets (1):
- HULC (hepatocellular carcinoma up-regulated long non-coding RNA): Ovarian cancer, cell proliferation(-); PMID 32046413
